Organism: Homo sapiens
Source: ChEA3 tissue library, urinary
Content: genes co-expressed with the factor in samples of this tissue

Co-expressed genes (300):
SPPL2C C1QL2 GSC GRP FRG2FP AC073135.3 RP13-77O11.8 SSX15P RP13-16H11.9 OR4E2 NKX2-2 KRT40 NEUROD6 PRAC1 LMX1A RP11-552J9.11 VAX1 SLC18A3 RP11-552J9.9 PCDH8 KCNK18 LOXHD1 ADGRA1 OR4E1 TMEM114
ARX AMER2 ADARB2 ADRA1D UGT3A2 STMN4 SPHKAP SHISA7 FRG2C CTC-327F10.1 SOX1 FFAR3 TPTE2 NEU4 CYP26B1 TMEM215 KRTAP4-11 SERTM1 GSTM3P1 MLC1 TRMT9B DRD2 EGR4 SSX19P GOT1L1
DKK2 STEAP1 ACTN2 SSX6P RP13-34L8.7 JAKMIP2 RP11-728L1.1 KRTAP10-6 ARPP21 PGLYRP2 ANKRD18DP AIFM1P1 RP11-552J9.12 SHANK1 KRTAP10-13P LINGO1 ISM2 KRTAP21-1 CHAT CTB-16J4.1 BDP1 BRINP2 REEP1 NR0B1 GABRD
SCN1A RP11-38O23.7 DLG2 SYN1 RP11-344N17.12 RP11-552J9.1 RP11-159H10.1 KRTAP10-8 NKX6-1 NSUN6 MYOM2 GPR142 XG PCDHB3 KB-288A10.19 KDSR MARK2P11 AKAP7 SSX8P RP11-369K16.1 VN1R96P SLCO5A1 RP11-185O21.1 IGHV3-71 GAL3ST2
KSR1 ALX4 CTD-2197M16.1 PCDHA3 PRKCB LIPI GPR42 HAP1 PCDHB16 TRAV1-2 KMO OR7E156P TSPY20P NPW SCG2 SYT4 ADGRG2 XAGE1B SEPTIN5 CCDC171 STEAP2 TRAPPC2P7 RP11-157B13.13 RP11-157B13.3 TCERG1L
XAGE1A SSX9P PCDHA2 CHN2 LONRF1 ENPP1 ARC PCSK2 NPY RP11-552E4.3 CRHR1 NRN1 TAFA5 KRTAP4-12 KRTAP10-7 GDAP1 PNMA3 RP11-69M1.1 ABRAXAS1 CDH23 CSPG5 WDR70 CLVS2 SHTN1 RPL7AP64
RP11-361A23.1 AP4B1 IGLV2-5 GRM2 SSX11P PUDPP2 AGAP12P TSPAN8 KRTAP12-4 STEAP3 RTP5 IGSF21 TOX2 TSHZ3 SSX3 BTBD17 OLFM2 MCF2 CLEC11A GFRA2 CALCB NDST4 ADRB3 KRTAP10-10 LMO2
RCN3 AC073135.2 SLC24A3 TENT5A STARD13 MUPP TSPEAR RP11-344N17.15 MAPT RPS3AP35 TRAV6 GP1BB ARHGEF6 ITM2A SEZ6L ZNF276 STRCP1 KRTAP12-2 CDRT15P5 FRMPD2B PCDHA8 U82670.9 IGLON5 DPF3 GYG2
JPH1 RP11-13A1.2 PCDH17 CGREF1 FAM238B SLITRK1 LRRC4C CARMIL3 TMPRSS9 CACNA1B SLC35F3 RP11-949J7.8 KRTAP10-12 RIPOR3 PCDHGB2 TBC1D15 MTND2P20 DAB1 LMLN CCER2 ECE2 KRTAP10-11 RCOR1 SEC31B DOC2GP
USP9YP2 FOXI3 GRM8 VDAC1P9 C22orf15 DUX4L46 KRTAP10-5 NPAS4 KRTAP4-8 NCKAP1L PCDHB4 CTC-523E23.10 SLC16A11 CRISPLD1 WSB1 PHAX OR7E104P CLEC4F CCK PCDHGA12 MMP17 HELQ OSGEP ANKRD26P3 APBB3
TMEM59L HOXD13 POU3F2 KRTAP4-7 TPTE2P1 MACROH2A2 EVX2 GLG1 KCNAB3 BCL11B GRIK3 ASGR1 KRTAP10-3 OR2L5 RP11-5A19.5 FAM90A20 NPY1R ADAMTS10 USP32P1 TLE2 SNX3P1X TRAV3 KRTAP16-1 CH17-64J14.4 CPB2
SFTPA3P HOXC11 ZC3H13 ARHGAP17 ASIC2 FNBP1 ZNF177 UNC5A OR10G1P HMCN1 ADRB1 TSPYL2 DCX ERFE RP11-342F17.1 PAX1 PLPP6 AC104073.1 CEACAM21 RP11-82O2.2 FCGRT RBM11 KRTAP12-3 RP11-96J15.1 IGKV1D-33

Transcription factor: PAX7 (paired box 7)
